Organism: Homo sapiens
Source: DisGeNET, all sources
Class: Anatomical Abnormality

Score 0.1 to 0.3 (146):
CHD7, MAF, CRYAA, ACTB, ACTG1, ALX3, ANK1, ARL3, ATP6V1A, BMP4, CENPF, CHN1, COL4A1, COX7B, CRYBA4, CRYBB1, CRYBB2, CRYGC, CRYGD, DAG1, DHCR7, ERF, FKTN, FGF3, FGF8,
FGFR1, FGFR2, FLI1, FLNA, GAS1, GJA8, GLI2, GNAQ, HCCS, HRAS, IGBP1, KRAS, LETM1, LRP2, MMP2, MMP14, NODAL, NOTCH2, NOTCH3, NPHP1, NRAS, ROR1, PTCH1, RB1, RBP4,
SALL1, SHH, SIX3, SMO, SOX2, TCOF1, CRIPTO, TFAP2A, TGIF1, TSC1, TSC2, NSD2, NELFA, WNT3, ZIC2, AAAS, NAA10, PTCH2, MPDZ, FOXH1, LARGE1, POLR1C, GDF3, SEMA3E, CEP104,
KIAA0586, ZEB2, WASHC5, MAFB, ALG3, RXYLT1, YAP1, PIBF1, POMT1, PNPLA6, B4GAT1, PUF60, ZNF423, POGZ, KATNIP, RPGRIP1L, SMCHD1, ADNP, SIN3A, KIFBP, B9D1, DLL1, CCDC22, GMPPA, POMT2,
CDON, TBX22, POLR1D, TMEM216, DACT1, MBTPS2, TMEM138, SUFU, NDUFB11, AHI1, BCOR, MKS1, POMGNT1, TENM3, INPP5E, SALL4, PRR12, CC2D2A, TRAPPC11, PORCN, TMEM237, CPLANE1, FKRP, TMEM231, TCTN1,
SRD5A3, CSPP1, TCTN2, CEP290, ARMC9, POMK, COL25A1, POMGNT2, DISP1, ALG2, TMEM67, CEP41, C12orf57, B3GLCT, B3GALNT2, CEP120, VPS13B, ARL13B, HYLS1, RSPO2, CRPPA

Score below 0.1, mostly text-mined (7):
GRN, HTC2, MYOC, PAX6, IL17RA, IGHV1-12, ADA2

Disease: Coloboma of iris
UMLS: C0240063
